mannan endo-1,6-alpha-mannosidase activity
Saccharomyces cerevisiae S288C, Gene Ontology annotations

Catalysis of the random hydrolysis of (1->6)-alpha-D-mannosidic linkages in unbranched (1->6)-mannans.

Identifier: GO:0008496
Synonyms: endo-alpha-D-mannosidase activity
Parent terms: is a alpha-mannosidase activity
Aspect: molecular function
Evidence codes: IEA electronic annotation

Genes annotated directly (2):
- DCW1 (putative mannan endo-1,6-alpha-mannosidase): enables, IEA
- DFG5 (putative mannan endo-1,6-alpha-mannosidase): enables, IEA
